HSFY1 (heat shock transcription factor Y-linked 1)
Homo sapiens, ChEA3 tissue library, circulatory

Content: genes co-expressed with the factor in samples of this tissue

Co-expressed genes (300):
RP11-207F8.1, PPATP1, MTND5P21, SLC7A10, RPL7AP64, RP11-146F11.2, RP11-11M20.2, PIGFP1, RP11-290P14.2, GDI2P1, TPT1P2, PPP1R14D, RNFT1P2, VIM2P, RP11-334A14.2, YY1P1, HMGN1P35, FRG2B, RP3-399J4.4, RTP1, CTD-2651B20.4, RSPH14, OR7E59P, RP11-694O4.1, CTD-2372A4.1,
RP11-64C12.3, RP11-574M7.2, RP11-777F6.3, CTD-2501B8.1, CTD-2299E8.1, ALPP, RPL5P6, TNFRSF17, GARIN2, PMCHL2, GABRB2, GOLGA6L1, CTD-2349B8.1, ATF4P4, XPOTP1, OR7E126P, HSPB1P1, OR13I1P, PAX1, SLC22A11, ACTL11P, CALN1, NPM1P26, MYADML, ABCC13,
ANKRD30BP2, GRIP1, PBOV1, SLC22A2, RAET1E, SNTG2, RD3, SIAH3, SLC47A2, UGT2B11, AC093698.1, RP11-113C12.2, YWHAEP5, LRRIQ3, RAET1K, KIAA1210, NLRP11, RP3-468K18.6, RPL12P1, ADAM5, CHRNG, CYP4F3, PRORY, SLC30A8, CALM2P2,
HNRNPCP1, PMCHL1, AC105339.1, RP11-809N15.3, RP11-329N22.2, HMGN1P10, RNF223, ANKRD18EP, ZNF391, GRIA4, RPL9P18, BAG4, LA16C-3G11.7, GTF2IRD2P1, LURAP1, CRX, RADIL, SIGLEC11, SALL3, BMS1P8, POM121B, ZC3H11B, FAM3B, BNIPL, NYAP2,
RP11-123C21.2, RP11-835E18.4, RIOX1, AC005752.10, SPATA21, FNBP1P1, RPL7P41, CH17-60O17.11, IGHVII-44-2D, RP11-362F19.2, PSMD10P2, NLRP8, RPL5P23, NCCRP1, CNGB1, ALOX12P2, LIX1, TTC21A, FAM182B, TPI1P1, NUCLEOLINP1, ALOX15, PLA2G4B, SRPK3, RP11-52B19.10,
AC015688.3, FAM221B, DAQB-143M3.10, PAX9, FGF8, FMO1, CBFB, MRLN, CPLX4, MCTS2, AC005086.2, LGALS14, SEZ6, RP11-177B4.1, RUNDC3A, MFSD1P1, AC074141.3, FTLP10, DMC1, NIM1K, DUXAP7, PRTG, CLEC3A, FAM74A4, KCNRG,
ZSCAN4, TEDDM1, C9orf153, C16orf89, RP11-473P24.2, ZC2HC1C, BNIP3P17, RP3-499B10.3, AC005281.1, ZNG1F, AARD, GOLGA6L7, ATP8A2, SERPINB10, OLAH, RP11-628J14.1, LIN28A, VENTXP4, SCN2B, LAMC3, CYP2B6, MTHFSD, GALNT13, KCNC2, STAR,
RND2, FABP5P3, APOBEC3F, PIPOX, TMPRSS11B, DYNLT2, EYA1, MINAR2, ANKRD22, TRAM1L1, RP11-613H2.2, KCNJ11, CNTD1, PSPN, RP11-367E12.4, KRTAP9-6, DPYSL5, LRRC37A, ZNF169, SLC15A1, RP11-61N20.3, SHH, DFFB, CPEB1, BEND3,
LYRM9, DEPDC4, DCX, DPP6, FABP7, ZNF716, CEACAM8, LILRA5, SENP5, PARP4P2, GNAZ, TPM4P1, MRO, AARS1P1, ABC12-47043100G14.2, ABHD17AP7, AC003958.6, AC004062.2, AC004866.1, AC005040.3, AC005042.1, AC005176.1, AC005176.3, AC005178.1, AC005626.3,
AC005741.2, AC005777.3, AC005794.1, AC006070.12, AC006133.7, AC006328.1, AC006328.9, AC006335.10, AC006390.4, AC006499.9, AC007115.3, AC007322.1, AC007322.3, AC007322.5, AC007742.3, AC007967.2, AC007967.4, AC008622.1, AC008641.1, AC008984.7, AC009161.1, LINC03052, AC009237.6, AC009477.7, AC009480.4,
AC009491.1, AC009892.2, AC009947.5, AC009969.1, AC010086.5, AC010141.1, AC010141.6, AC010141.8, AC010154.2, AC010518.2, AC010518.3, AC011233.2, AC011380.1, AC012005.2, AC012075.1, AC012363.1, AC013410.2, AC013442.1, AC015818.6, AC016734.1, AC018696.4, AC018880.1, AC018902.1, AC019185.3, AC022210.1,
AC023274.4, AC023274.6, AC024082.3, AC026449.1, AC027124.2, AC027124.3, AC053503.2, AC055866.1, AC062016.3, AC063956.1, AC063956.2, AC068287.1, AC069499.1, AC073130.2, AC073464.6, AC078974.2, AC087499.8, AC087651.1, AC090955.5, AC091069.1, AC091304.1, AC092170.1, AC092601.1, AC092628.3, AC097463.2
